# melatonin biosynthetic process

Organism: Canis lupus familiaris
Source: Gene Ontology annotations
Aspect: biological process
Evidence codes: IBA biological aspect of ancestor; IEA electronic annotation

The chemical reactions and pathways resulting in the formation of melatonin (N-acetyl-5-methoxytryptamine).

Genes annotated directly (2):
- ASMT (acetylserotonin O-methyltransferase): involved in, IBA; IEA
- AANAT (aralkylamine N-acetyltransferase): involved in, IEA

Identifier: GO:0030187
Synonyms: melatonin anabolism; melatonin biosynthesis; melatonin formation; melatonin synthesis
Parent terms: is a melatonin metabolic process; is a indole-containing compound biosynthetic process; is a hormone biosynthetic process
